Adult Stem Cells
Mus musculus, miEAA, miRWalk Organs mature

microRNAs (2):
mmu-miR-206-3p, mmu-miR-1a-3p
